# positive regulation of lipid transport across blood-brain barrier

Organism: Rattus norvegicus
Source: Gene Ontology annotations
Aspect: biological process
Evidence codes: ISO sequence orthology

Any process that activates or increases the frequency, rate or extent of lipid transport across blood-brain barrier.

Genes annotated directly (1):
- Apoe (apolipoprotein E): involved in, ISO

Identifier: GO:1903002
Synonyms: positive regulation of lipid transport across blood brain barrier; up regulation of lipid transport across blood brain barrier; up-regulation of lipid transport across blood brain barrier; upregulation of lipid transport across blood brain barrier
Parent terms: is a positive regulation of lipid transport; is a positive regulation of transport across blood-brain barrier; is a regulation of lipid transport across blood-brain barrier
Regulates: positively regulates lipid transport across blood-brain barrier
